Kallmann syndrome
Homo sapiens, Enrichr library Rare Diseases AutoRIF Gene Lists

Set type: genes associated with a disease
Resource: https://amp.pharm.mssm.edu/geneshot/

Genes (246):
AIDA, AMH, AMN1, ANK1, ANOS1, ARC, ARSL, ARX, ATE1, AXL, BCL2, BCR, BDNF, BMP4, BMP5, CA1, CA2, CCDC141, CCK, CCKBR, CDH23, CFTR, CGA, CHD7, CIB2,
CLPP, CLRN1, COIL, COL4A3, COL9A1, CRIPTO, CRY1, CSF3R, CXCL11, CXCL12, CXCL9, CXCR4, CYP19A1, DCC, DLX5, DMD, DUSP6, EBF1, EBF2, EDN3, EGF, EGFR, EMX1, EMX2, ERBB4,
EYA1, FAM9A, FAS, FEZF1, FGF1, FGF10, FGF13, FGF17, FGF18, FGF2, FGF21, FGF8, FGFR1, FGFR2, FGFR3, FGFR4, FLRT3, FMR1, FOXG1, FOXH1, FRS2, FSHB, FSHR, GAA, GAB1,
GAN, GAP43, GAS6, GFAP, GLA, GLI2, GLI3, GNRH1, GNRHR, GPI, GPR143, HARS2, HESX1, HP, HPRT1, HS6ST1, HSD17B3, HSD17B4, HTR1A, IGF1, IGHD, IHH, IK, IL13, IL17RD,
IL2, IL3, INHBB, INSL3, ITCH, JAG1, KIF21A, KISS1, KISS1R, KIT, KLB, KMT2D, L1CAM, LARS2, LEP, LEPR, LHB, LHX3, LIN28B, LOX, MAL, MARCO, MASTL, MIA, MITF,
MKRN3, MMP12, MMP13, MMP2, MMP7, MOS, MPG, MTR, MUC2, MUSK, NDN, NDP, NLGN4X, NOS1, NOTCH1, NPS, NPY, NR0B1, NR5A1, NRP1, NRP2, NSMF, NTN1, NUCLEOLIN, OLIG2,
OMP, OTX2, PALM2AKAP2, PAM, PASK, PAX2, PAX3, PAX6, PCDH15, PDE3A, PGP, PHOX2A, PLAT, PLEKHA5, PLLP, PLXNA1, PLXND1, PNPLA4, POLR1C, POLR1D, POMC, PRKN, PRL, PROK1, PROK2,
PROKR1, PROKR2, PROP1, PTER, PTPN11, RAD51, RD3, RHOA, SARAF, SEMA3A, SEMA3E, SEMA3F, SEMA4D, SEMA7A, SF1, SH2D3C, SHBG, SHH, SHOX, SIX3, SLC1A3, SNAI2, SNAPIN, SOX10, SOX2,
SOX3, SP1, SP8, SP9, SPR, SPRY2, SPRY4, SRC, SRD5A2, SRI, SRY, STAT1, STH, STS, TAC3, TACR3, TGFB1, TGIF1, TRAPPC9, TRH, TRIO, TSHZ1, TTPA, TUBA1A, TUBB2B,
TUBB3, TYR, TYRO3, UMODL1, USH1C, USH2A, VCX, VCX2, VCX3A, VCX3B, VIP, VIT, WDR11, WFS1, WHRN, WNT3, WNT3A, WNT4, WT1, XG, ZIC1
